Disease: atransferrinemia
Species: Drosophila melanogaster
Database: Alliance of Genome Resources disease annotations
Description: A metal metabolism disorder that is characterized by transferrin deficiency, microcytic anemia, and iron loading, and has material basis in autosomal recessive inheritance of homozygous or compound heterozygous mutation in the structural gene for transferrin (TF) on chromosome 3q22.
Identifier: DOID:0050649
Synonyms: Congenital Atransferrinemia; Familial hypotransferrinemia; TF-RELATED CONDITION
Parent terms: is a autosomal recessive disease; is a metal metabolism disorder
Evidence codes: IEA electronic annotation

Associated genes (3):
- Tsf1 (Transferrin 1): implicated via orthology, IEA based on Trf (Mmu)
- Tsf2 (Transferrin 2): implicated via orthology, IEA based on TF (Hsa), Trf (Mmu)
- Tsf3 (Transferrin 3): implicated via orthology, IEA based on Trf (Mmu)
